Cancer stem cell, Embryo, Hepatocellular Cancer
Homo sapiens, CellMarker 2.0

Papers: EpCAM-positive hepatocellular carcinoma cells are tumor-initiating cells with stem/progenitor cell features. Gastroenterology 2009 (PMID 19150350) | EpCAM, a new marker for cancer stem cells in hepatocellular carcinoma. Journal of hepatology 2009 (PMID 20006402)
Tissue: Embryo
Condition: Hepatocellular Cancer

Marker genes (1):
- EPCAM (epithelial cell adhesion molecule): experiment (PMID 19150350, 20006402)
